negative regulation of feeding behavior
Sus scrofa, Gene Ontology annotations

Any process that stops, prevents or reduces the frequency, rate or extent of feeding behavior.

Identifier: GO:2000252
Synonyms: negative regulation of behavioral response to food; negative regulation of behavioural response to food; negative regulation of feeding behaviour
Parent terms: is a negative regulation of behavior; is a regulation of feeding behavior
Regulates: negatively regulates feeding behavior
Aspect: biological process
Evidence codes: IEA electronic annotation

Genes annotated directly (1):
- INS (insulin): involved in, IEA
